# RPS5

Organism: Homo sapiens
Source: miEAA, NPInter mature

microRNAs (10):
hsa-miR-1207-3p, hsa-miR-132-3p, hsa-miR-1913, hsa-miR-23a-3p, hsa-miR-3199, hsa-miR-324-3p, hsa-miR-378b, hsa-miR-378h, hsa-miR-455-3p, hsa-miR-503-3p
